Organism: Saccharomyces cerevisiae S288C
Source: Gene Ontology annotations
Aspect: biological process
Evidence codes: IGI genetic interaction; IMP mutant phenotype

Genes annotated directly (2):
- FEX1 (fluoride transporter): involved in, IGI with FEX2 PMID:24173035; IGI with FEX2 PMID:26055717; IMP PMID:26055717
- FEX2 (fluoride transporter): involved in, IGI with FEX1 PMID:24173035; IGI with FEX1 PMID:26055717; IMP PMID:26055717

GO term: fluoride transmembrane transport
The process in which fluoride is transported across a membrane.
Identifier: GO:1903424
Synonyms: fluoride membrane transport; transmembrane fluoride transport
Parent terms: is a inorganic anion transport; is a monoatomic anion transmembrane transport
Child terms with annotated genes: fluoride export across plasma membrane (2)
